XRCC4
Homo sapiens, Enrichr library Transcription Factor PPIs

Set type: proteins that physically interact with the named protein or belong to its complex

Genes (33):
ACTN1, AHNAK, AMPH, APLF, APTX, BIN1, CALM1, CHD3, CSNK2A1, CSNK2A2, CWC27, DDX5, DENR, ERG, GZMB, IFFO1, LIG4, NBN, NHEJ1, NUDT21, PNKP, PRKACB, PRKCB, PRKDC, SETMAR,
SRP54, SUMO2, UBC, USP7, VIM, VPS41, XRCC5, XRCC6
